microRNA set: NEGR1
Species: Homo sapiens
Database: miEAA, miRTarBase mature

microRNAs (102):
- hsa-miR-1179
- hsa-miR-1233-5p
- hsa-miR-1237-3p
- hsa-miR-1248
- hsa-miR-125a-5p
- hsa-miR-125b-5p
- hsa-miR-1277-5p
- hsa-miR-15a-5p
- hsa-miR-15b-5p
- hsa-miR-16-5p
- hsa-miR-183-3p
- hsa-miR-190a-3p
- hsa-miR-195-5p
- hsa-miR-204-3p
- hsa-miR-2114-3p
- hsa-miR-24-3p
- hsa-miR-299-3p
- hsa-miR-3130-5p
- hsa-miR-3140-5p
- hsa-miR-3145-3p
- hsa-miR-3153
- hsa-miR-3185
- hsa-miR-3192-5p
- hsa-miR-330-3p
- hsa-miR-335-3p
- hsa-miR-345-3p
- hsa-miR-3606-3p
- hsa-miR-421
- hsa-miR-424-5p
- hsa-miR-4263
- hsa-miR-4272
- hsa-miR-4279
- hsa-miR-4284
- hsa-miR-4300
- hsa-miR-4314
- hsa-miR-4319
- hsa-miR-4422
- hsa-miR-4437
- hsa-miR-4443
- hsa-miR-4446-5p
- hsa-miR-4482-5p
- hsa-miR-4524b-3p
- hsa-miR-4528
- hsa-miR-4646-5p
- hsa-miR-4648
- hsa-miR-4654
- hsa-miR-4659a-3p
- hsa-miR-4659b-3p
- hsa-miR-4668-5p
- hsa-miR-4680-3p
- hsa-miR-4732-3p
- hsa-miR-4742-3p
- hsa-miR-4753-3p
- hsa-miR-4755-5p
- hsa-miR-4768-5p
- hsa-miR-4769-5p
- hsa-miR-497-5p
- hsa-miR-5002-5p
- hsa-miR-5006-3p
- hsa-miR-5011-5p
- hsa-miR-505-3p
- hsa-miR-5088-5p
- hsa-miR-513a-3p
- hsa-miR-513c-3p
- hsa-miR-545-3p
- hsa-miR-548ac
- hsa-miR-548as-3p
- hsa-miR-548bb-3p
- hsa-miR-548d-3p
- hsa-miR-548h-3p
- hsa-miR-548z
- hsa-miR-5591-5p
- hsa-miR-561-3p
- hsa-miR-576-5p
- hsa-miR-6090
- hsa-miR-619-5p
- hsa-miR-629-3p
- hsa-miR-6506-5p
- hsa-miR-6515-5p
- hsa-miR-670-5p
- hsa-miR-6726-5p
- hsa-miR-6733-5p
- hsa-miR-6739-5p
- hsa-miR-6778-5p
- hsa-miR-6792-5p
- hsa-miR-6809-3p
- hsa-miR-6819-3p
- hsa-miR-6823-3p
- hsa-miR-6827-5p
- hsa-miR-6830-3p
- hsa-miR-6833-3p
- hsa-miR-6838-5p
- hsa-miR-6868-3p
- hsa-miR-6875-3p
- hsa-miR-6877-3p
- hsa-miR-6894-5p
- hsa-miR-7154-3p
- hsa-miR-7159-5p
- hsa-miR-765
- hsa-miR-766-5p
- hsa-miR-7977
- hsa-miR-920
